Relations of Homo sapiens ZNF608 in curated interaction databases, through Pathway Commons

ZNF608 interacts with ALG13 (BioGRID) [PMID 29395067]; AR (IntAct/BioGRID) [PMID 33640491]; ATN1 (IntAct/DIP/BioGRID) [PMID 17503969, 24981860, 25519132]; AUTS2 (IntAct/DIP/BioGRID) [PMID 25519132]; BCOR (BioGRID) [PMID 33722704]; COP1 (BioGRID) [PMID 37689310]; CSNK2A1 (DIP) [PMID 25519132]; CSNK2A2 (DIP) [PMID 25519132]; CSNK2B (DIP) [PMID 25519132]; CXXC1 (BioGRID) [PMID 24981860]; DCAF7 (DIP) [PMID 25519132]; DYNLL1 (BioGRID) [PMID 33961781, 35271311]; DYNLL2 (BioGRID) [PMID 33961781]; EN1 (IntAct/BioGRID) [PMID 35140242]; EP300 (DIP) [PMID 25519132]; ERG (IntAct/BioGRID) [PMID 35140242]; FBRS (DIP) [PMID 25519132]; FEV (IntAct/BioGRID) [PMID 35140242]; FOXI1 (IntAct/BioGRID) [PMID 35140242]; FOXL1 (IntAct/BioGRID) [PMID 35140242]; FOXQ1 (IntAct/BioGRID) [PMID 35140242]; GATA2 (IntAct/BioGRID) [PMID 35140242]; HCFC1 (BioGRID) [PMID 24981860]; HCFC2 (BioGRID) [PMID 24981860]; HDAC1 (IntAct/BioGRID) [PMID 28514442, 33961781].
ZNF608 interacts with HNF1B (IntAct/BioGRID) [PMID 35140242]; HNF4A (IntAct/BioGRID) [PMID 35140242]; HNRNPL (BioGRID) [PMID 28611215]; HSPA8 (BioGRID) [PMID 27684187]; IRF4 (IntAct/BioGRID) [PMID 35140242]; KANSL1 (BioGRID) [PMID 24981860]; KANSL2 (BioGRID) [PMID 24981860]; KANSL3 (BioGRID) [PMID 24981860]; KAT14 (BioGRID) [PMID 24981860]; KAT8 (BioGRID) [PMID 24981860]; KLF15 (IntAct/BioGRID) [PMID 35140242]; KLF3 (IntAct/BioGRID) [PMID 35140242]; KLF5 (IntAct/BioGRID) [PMID 35140242]; KMT2A (BioGRID) [PMID 24981860]; KMT2B (BioGRID) [PMID 24981860]; MAU2 (BioGRID) [PMID 31010829]; MBIP (BioGRID) [PMID 24981860]; MCRS1 (BioGRID) [PMID 24981860]; MED23 (IntAct/BioGRID) [PMID 25281560]; MEN1 (BioGRID) [PMID 24981860]; MYOD1 (IntAct/BioGRID) [PMID 35140242]; NFIA (IntAct/BioGRID) [PMID 35140242]; NFIB (IntAct/BioGRID) [PMID 35140242]; NFIC (IntAct/BioGRID) [PMID 35140242]; NFIX (IntAct/BioGRID) [PMID 35140242].
ZNF608 interacts with NUP43 (BioGRID) [PMID 37689310]; PAX2 (IntAct/BioGRID) [PMID 35140242]; PAX6 (IntAct/BioGRID) [PMID 35140242]; PAX7 (IntAct/BioGRID) [PMID 35140242]; PAX8 (IntAct/BioGRID) [PMID 35140242]; PAX9 (IntAct/BioGRID) [PMID 35140242]; PCGF3 (DIP) [PMID 25519132]; PCGF5 (DIP) [PMID 25519132]; PCGF6 (DIP) [PMID 25519132]; PHF20 (BioGRID) [PMID 24981860]; PHF20L1 (BioGRID) [PMID 24981860]; PHIP (BioGRID) [PMID 31753913]; PML (BioGRID) [PMID 34795231]; PRDM1 (IntAct/BioGRID) [PMID 35140242]; RAF1 (IntAct) [PMID 37045861]; RBM14 (DIP) [PMID 25519132]; RERE (DIP/BioGRID) [PMID 24981860, 25519132]; RING1 (DIP) [PMID 25519132]; RNF2 (DIP) [PMID 25519132]; RNF4 (BioGRID) [PMID 29180619]; RYBP (DIP) [PMID 25519132]; SETD1A (BioGRID) [PMID 24981860]; SETD1B (BioGRID) [PMID 24981860]; SGF29 (BioGRID) [PMID 24981860]; SLC16A11 (IntAct) [PMID 28666119].
ZNF608 interacts with SMC1A (BioGRID) [PMID 31010829]; SMG7 (BioGRID) [PMID 29395067]; SNRNP40 (BioGRID) [PMID 37689310]; SOX10 (IntAct/BioGRID) [PMID 35140242]; SOX15 (IntAct/BioGRID) [PMID 35140242]; SOX2 (IntAct/BioGRID) [PMID 28794006, 35140242]; SOX5 (IntAct/BioGRID) [PMID 35140242]; SOX7 (IntAct) [PMID 35016035]; SP7 (IntAct/BioGRID) [PMID 35140242]; TADA3 (BioGRID) [PMID 24981860]; TBR1 (IntAct/BioGRID) [PMID 35140242]; TBXT (IntAct/BioGRID) [PMID 35140242]; TEAD1 (IntAct/BioGRID) [PMID 35140242]; TERF2IP (BioGRID) [PMID 34079125]; TLE3 (DIP/BioGRID) [PMID 25519132, 37689310]; TLX1 (IntAct/BioGRID) [PMID 35140242]; TLX3 (IntAct/BioGRID) [PMID 35140242]; TRIM66 (BioGRID) [PMID 31753913]; VSX1 (IntAct/BioGRID) [PMID 35140242]; WDR5 (IntAct/DIP/BioGRID) [PMID 24981860, 25519132]; YAF2 (DIP) [PMID 25519132]; YEATS2 (BioGRID) [PMID 24981860]; ZNF609 (DIP/BioGRID) [PMID 24981860, 25519132]; ZZZ3 (BioGRID) [PMID 24981860].